Organism: Drosophila melanogaster
Source: Gene Ontology annotations
Aspect: biological process
Evidence codes: IBA biological aspect of ancestor; IEA electronic annotation

Genes annotated directly (2):
- CG10055 (uncharacterized protein): involved in, IEA; IBA
- CG10341 (uncharacterized protein): involved in, IEA; IBA

GO term: box H/ACA snoRNP assembly
The aggregation, arrangement and bonding together of proteins and a box H/ACA snoRNA to form a box H/ACA small nucleolar ribonucleoprotein (snoRNP) complex.
Identifier: GO:0000493
Synonyms: box H/ACA small nucleolar ribonucleoprotein complex assembly
Parent terms: is a small nucleolar ribonucleoprotein complex assembly
